# ZNF616 (zinc finger protein 616)

Organism: Homo sapiens
Source: ChEA3 tissue library, brain
Content: genes co-expressed with the factor in samples of this tissue

Co-expressed genes (300):
RP11-591L14.2, RP11-642E20.2, RP3-340B19.5, RP11-404E12.1, TTC39CP1, LL22NC03-80A10.11, RP5-1055C14.6, RP11-231N9.1, CBX5, RP3-393E18.3, OR2AK2, RP11-50E11.2, HTR1DP1, ATP5PBP2, RP11-688D15.2, EIF4EP4, B3GALNT2P1, CLECL1, PSMA3P1, AC114812.10, ANTXRL, CTC-308K20.3, CKS2, LGSN, SCUBE3,
CTSLP8, RP11-289A15.1, CCNB2, MRPS21P3, NUSAP1, RP11-386I14.3, IGLL1, XIRP2, OR2J3, BIRC5, CHRNB4, USP3, AC008072.1, AL365202.1, PTP4A2P2, TNFRSF9, RP11-14I2.2, TKTL2, ZNF833P, CASKP1, UBE2T, NT5DC4, TGIF1, ARID2, OCLN,
MDM4, ZNF555, CHD7, PLCE1, MTNR1B, RDH16, ANKRD10, RP11-381E24.4, MTPAP, PRKD3, NANOG, AC117490.2, ZNF518B, PPIAP32, RP11-94P14.1, KB-1907C4.2, DNA2, PTGIR, ZNF814, AC079354.6, NHSL1, ZNF397, TRIM40, RP11-440D17.6, KCNJ5,
IKZF3, CTD-3105H18.5, HCAR1, RP5-882O7.1, RP11-318G8.1, RADX, RBM7, ZNF286A, CPAP, KIF18A, TFPI, LDHAL6CP, BNIP3P28, SLC35F1, RP1-145M24.1, ZNF660, RP11-375A20.1, EYS, TTK, GUSBP2, EFCAB3, G2E3, TGFBR1, E2F6P1, BLM,
DCLRE1C, ZBTB43, PDE6A, HTN1, AKAP13, PHIP, TAS2R4, PUS7L, RANBP17, HMGB2, TMEM236, FAM76A, BAAT, CDCA7, RIT1, BZW1, RP11-153M7.3, SLC5A1, RP11-268I9.1, BCL2L15, ATP6V0A2, BUB1B, ZNF726, AC006014.8, CDKAL1,
RBMXL2, MTCYBP24, HYAL1, RP11-203I2.2, BRIP1, RARS2, HAUS8, SLC38A9, ILF2, HTRA4, ZNF284, ARL17B, MTCO1P46, NCMAP, CENPK, CNOT2, RP3-415N12.1, HMGN2, HMGB1, AKR1B15, LRRC74B, AP003068.18, GS1-164F24.1, SMC3, AC003005.4,
CASP14, AASS, KRT8P36, ZNF578, RP11-299A16.1, CLLU1, ZC3H11D, AC005488.11, BRD8, CRACR2A, TGIF2P1, SYNE2, MTCO1P4, ZNF268, ESCO2, LIPG, RIMKLB, CSNK1A1, AICDA, FANCD2, CASP2, EBLN2, SREK1, HNRNPR, SPDYE21,
SCUBE1, CEP78, ZNF677, BRCA1, DPPA5P2, CDCA3, LBR, C5AR2, PLGLB2, C5orf67, FANCI, CREB1, SIGLEC10, COMMD3-BMI1, LARS1, PGM3, GIMD1, SLX4IP, RRM1, CA6, NDC80, HTN3, PRIM1, RP11-124L9.2, ZNF568,
EYA3, ALPK1, PHTF2, ZNF823, SSBP2, CKAP2, RP1-62D2.4, PARP11, RPL31P58, ZNF695, TNRC6B, ACTR3C, TMCO5A, SINHCAF, TRIM59, EXTL2, PGGT1B, MTF2, TMPRSS4, REG3G, ADNP, GTF3AP2, FXNP2, ACSM3, RP4-635E18.9,
PAICS, SRSF10, TCERG1, LCLAT1, RP3-425C14.6, DLEU1, ATP5F1AP10, THRAP3, OR7D2, CDC23, WEE1, TTC17, ZGRF1, NDUFA3P4, DCP1A, EZH2, SET, ITGB8, GNAI3, SACK1F, RPL31P60, SBNO1, MRPL42, MEFV, APELA,
DDX11, RP5-1047A19.6, LAMTOR3P1, ZNF624, GSG1, ZNF426, CFAP107, MCOLN2, PRDM14, TRIM24, RPL17P50, DFFB, MMS22L, ICAM4, RDX, SH2D3A, CHP1, MAPK1IP1L, PDZD11, CRB1, CARINH, ACTG1P9, GTF2H2B, KIR3DX1, TLK1,
FAM186A, TPH2, PARP15, XAGE5, ZBTB8B, NOX5, RP11-252A24.2, SHISAL2A, ZBTB35, RPL39P26, GTF2F2P1, MTND1P14, KLHL27, MCOLN3, TOR1AIP2, POGLUT1, XKR5, SUCLG2P4, CHD9, IDH1, ATAD5, XPNPEP3, AL023806.1, ZFP42, NIBAN3
